Peripheral type neurofibromatosis
Homo sapiens, Enrichr library Rare Diseases AutoRIF ARCHS4 Predictions

Set type: genes associated with a disease
Resource: https://amp.pharm.mssm.edu/geneshot/

Genes (200):
KIRREL1, TAOK2, SNX9, SPTBN1, PVR, CLPTM1, FAM120A, UBE3C, SHC1, TIMP2, GPR107, FAM168B, CLTC, ZDHHC5, BLTP2, SELENON, PIP5K1A, GALNT2, CTNNA1, LAMC1, TJP2, U2AF2, PLXNB2, PLCB3, SPSB1,
AKT1, ADAM9, TRIO, SEPTIN9, LRP1, IPO7, EIF4G1, EXT1, TMEM63B, PSMD3, DAG1, CDC42EP1, MMP14, ATP13A3, HUWE1, CARM1, TPM4, ZC3H7B, SZRD1, HDLBP, APH1A, SEC61A1, LASP1, FLNA, HNRNPL,
ITGB5, SLC4A2, CANX, FRMD6, PLOD1, ISY1-RAB43, ANKRD52, VCP, ARHGAP35, LMNA, USP5, MYO1E, ERF, TM9SF3, CALR, RAD23B, LAMB2, ETF1, CDC42BPB, HNRNPUL1, TM9SF4, RANGAP1, PKM, NOP9, PALM2AKAP2,
P4HB, MAPKAP1, CCND1, SCAF1, PRPF19, MPRIP, NFE2L1, HDGF, NOMO2, MYOF, RAB35, LMNB2, OSMR, ARCN1, GTF3C1, MAP4, KHSRP, CRTAP, GNB1, SLC7A1, CNOT12, ADIPOR2, CCAR2, GRINA, CLIC4,
INTS1, CALU, SUPT6H, MGAT4B, TPX2, CTNND1, SH3PXD2B, APP, KPNB1, YKT6, PXDC1, SMG5, LRRC59, ANLN, ABCC1, UBE2Z, FKBP10, NACC1, NCAPD2, ITGB1, ICMT, B4GALT5, CENPB, UBQLN1, CAPNS1,
TTYH3, ZFP91, PLOD3, MYH9, DDB1, PRPF8, UPF1, PRRC2A, ANO6, GANAB, INPPL1, CNOT1, TRAM2, MINK1, BCAR1, SENP3, DYNC1H1, ABL1, PLEKHM2, EIF3B, ATRN, RACGAP1, SLC12A4, TNS3, SH3BP4,
SNX33, APLP2, TEAD1, LAMP1, AP3D1, TRIP12, EIF4H, TPD52L2, ANXA5, DVL3, MOGS, NDST1, PTBP1, MYO1B, AP2B1, ACTN4, INCENP, CHMP4B, CYFIP1, WDR1, NOMO1, KIFC1, NIBAN2, INF2, SLC38A2,
GCN1, KDM5C, PTPA, CKAP5, GNA12, SLC39A7, FUBP3, FLII, MYO1C, PTPRK, SDF4, ATN1, CERS2, SURF4, PTPN11, GNG12, MLEC, ARHGEF11, ACTN1, CDC50A, LARP1, EPB41L2, FSCN1, RRBP1, NCOR2
